# WAY-298693

Organism: Homo sapiens
Source: Probes & Drugs

Targets (5):
- AMPC: biochemical pActivity 4.25
- CYP1A2 (cytochrome P450 family 1 subfamily A member 2): biochemical pActivity 5.1
- KMT2A (lysine methyltransferase 2A): biochemical pActivity 4.45
- MAPT (microtubule associated protein tau): biochemical pActivity 5.2
- MEN1 (menin 1): biochemical pActivity 4.45
